PANK2
Homo sapiens, Harmonizome dataset Pathway Commons Protein-Protein Interactions

pantothenate kinase 2. This gene encodes a protein belonging to the pantothenate kinase family and is the only member of that family to be expressed in mitochondria. Pantothenate kinase is a key regulatory enzyme in the biosynthesis of coenzyme A (CoA) in bacteria and mammalian cells. It catalyzes the first committed step in the universal biosynthetic pathway leading to CoA and is itself subject to regulation through feedback inhibition by acyl CoA species. Mutations in this gene are associated with HARP syndrome and pantothenate kinase-associated neurodegeneration (PKAN), formerly Hallervorden-Spatz syndrome. Alternative splicing, involving the use of alternate first exons, results in multiple transcripts encoding different isoforms. [provided by RefSeq, Jul 2008] (NCBI Entrez Gene Database, 80025)

Link: http://www.ncbi.nlm.nih.gov/gene/80025
Set type: interacting protein
Association: protein-protein associations from low-throughput or high-throughput protein-protein interaction data
Measurement: association by data aggregation

Genes (9):
DHX36, LXN, QRICH2, RASGRF2, UBC, VDAC1, YWHAG, YWHAQ, YWHAZ
